# 1-phosphatidylinositol binding

Organism: Candida tropicalis MYA-3404
Source: Gene Ontology annotations
Aspect: molecular function
Evidence codes: IEA electronic annotation

Binding to a phosphatidylinositol, a glycophospholipid with its sn-glycerol 3-phosphate residue is esterified to the 1-hydroxyl group of 1D-myo-inositol.

Genes annotated directly (1):
- CTRG_00088 (uncharacterized protein): enables, IEA

Identifier: GO:0005545
Parent terms: is a phospholipid binding
